# D-glucuronate transmembrane transporter activity

Organism: Xenopus laevis
Source: Gene Ontology annotations
Aspect: molecular function
Evidence codes: IEA electronic annotation

Enables the transfer of D-glucuronate, the D-enantiomer of glucuronate, from one side of a membrane to the other.

Genes annotated directly (2):
- slc17a5.L (solute carrier family 17 member 5 L homeolog): enables, IEA
- slc17a5.S (solute carrier family 17 member 5 S homeolog): enables, IEA

Identifier: GO:0042880
Parent terms: is a glucuronate transmembrane transporter activity
